GO term: UDP-N-acetylglucosamine metabolic process
Species: Mus musculus
Database: Gene Ontology annotations
Description: The chemical reactions and pathways involving UDP-N-acetylglucosamine, a substance composed of N-acetylglucosamine, a common structural unit of oligosaccharides, in glycosidic linkage with uridine diphosphate.
Identifier: GO:0006047
Synonyms: UDP-N-acetylglucosamine metabolism
Parent terms: is a amino sugar metabolic process; is a nucleotide-sugar metabolic process
Child terms with annotated genes: UDP-N-acetylglucosamine biosynthetic process (9)
Aspect: biological process
Evidence codes: IBA biological aspect of ancestor; IEA electronic annotation; IMP mutant phenotype; ISO sequence orthology

Genes annotated directly (4):
- B4galnt2 (beta-1,4-N-acetyl-galactosaminyl transferase 2): acts upstream of or within, IMP (occurs in blood vessel endothelial cell; occurs in blood vessel endothelium) PMID:4031755; IMP (occurs in gut endothelial cell; occurs in intestine epithelium) PMID:4031755; IMP (occurs in gut endothelial cell; occurs in intestine epithelium) PMID:8137279 | involved in, IBA
- Gfpt1 (glutamine fructose-6-phosphate transaminase 1): involved in, ISO
- Gne (glucosamine (UDP-N-acetyl)-2-epimerase/N-acetylmannosamine kinase): involved in, IEA
- Uap1 (UDP-N-acetylglucosamine pyrophosphorylase 1): involved in, ISO

Further genes annotated to more specific terms (7):
Gfpt2 Uap1l1 Gnpnat1 Gnpda1 Pgm3 Gnpda2 Nagk
